# Short term memory impairment

Organism: Homo sapiens
Source: Human Phenotype Ontology gene annotations

A deficit in the retention of pieces of information (memory chunks) for a relatively short time (usually up to 30 seconds).

Genes with this phenotype in their diseases (2):
- PRNP (prion protein (Kanno blood group)): Fatal familial insomnia (ORPHA:466, frequent)
- TTPA (alpha tocopherol transfer protein): familial isolated deficiency of vitamin E (OMIM:277460, 1/1)

Further genes annotated to more specific terms (4):
RRM2B, MAPT, GSN, RNASEH1

Identifier: HP:0033687
Synonyms: Short term memory loss
Parent terms: is a Memory impairment
Child terms with annotated genes: Deficit in phonologic short-term memory (5)
